# endothelial tube morphogenesis

Organism: Homo sapiens
Source: Harmonizome dataset GO Biological Process Annotations 2023
Set type: biological process
Association: gene-biological process associations from curated gene annotations
Measurement: association by literature curation

The process in which the anatomical structures of a tube are generated and organized from an endothelium. Endothelium refers to the layer of cells lining blood vessels, lymphatics, the heart, and serous cavities, and is derived from bone marrow or mesoderm. Corneal endothelium is a special case, derived from neural crest cells. (Gene Ontology, GO_0061154)

Genes (10):
ACVRL1, BMP4, CCM2, CSNK2B, CTNNB1, PRKD2, RBPJ, RHOA, RHOB, STARD13

Link: http://amigo.geneontology.org/amigo/term/GO_0061154
